Relations of Homo sapiens GNA14 in curated interaction databases, through Pathway Commons

GNA14 interacts with ADRB2 (HPRD) [PMID 7797501]; CCR1 (HPRD) [PMID 8626727]; CHRM2 (HPRD) [PMID 7797501]; CXCR1 (HPRD) [PMID 8316840]; CXCR2 (HPRD) [PMID 8316840]; DNAL4 (IntAct/BioGRID) [PMID 25416956]; DUSP22 (IntAct/BioGRID) [PMID 28514442, 33961781]; JMJD6 (IntAct/BioGRID) [PMID 23455924]; KAT5 (IntAct) [PMID 32814053]; KIF20A (BioGRID) [PMID 31586073]; LMO3 (IntAct) [PMID 32814053]; MAPT (IntAct) [PMID 35063084]; NRP1 (BioGRID) [PMID 34709727]; OPRL1 (HPRD) [PMID 9862775]; PMAIP1 (BioGRID) [PMID 32913203]; SETDB1 (IntAct) [PMID 32814053]; SNW1 (IntAct/BioGRID) [PMID 20467437]; SSTR2 (HPRD) [PMID 11264236]; TFCP2 (BioGRID) [PMID 31501420]; TRIM67 (BioGRID) [PMID 36215168]; YAP1 (BioGRID) [PMID 31501420]; YWHAG (IntAct) [PMID 32814053]; ZRANB1 (BioGRID) [PMID 35944360].
GNA14 is in a complex with ARHGEF1 (CORUM) [PMID 15735747].